Gene set: aqp9
Organism: Homo sapiens
Source: Harmonizome dataset GeneRIF Biological Term Annotations
Set type: biological term
Association: gene-biological term associations from literature-supported statements describing functions of genes
Measurement: association by literature curation
aquaporin 9. The aquaporins are a family of water-selective membrane channels. The protein encoded by this gene allows passage of a wide variety of noncharged solutes. It stimulates urea transport and osmotic water permeability; there are contradicting reports about its role in providing glycerol permeability. The encoded protein may also play a role in specialized leukocyte functions such as immunological response and bactericidal activity. [provided by RefSeq, Jul 2008] (NCBI Entrez Gene Database, 366)

Genes (14):
AQP2, AQP3, AQP7, AQP9, CDC42, CFTR, ENPP2, FUT4, PRKCZ, S100A11, SERPINA1, SLC14A2, SLC22A2, TMEM205
